# cellular response to caffeine

Organism: Homo sapiens
Source: Harmonizome dataset GO Biological Process Annotations 2023
Set type: biological process
Association: gene-biological process associations from curated gene annotations
Measurement: association by literature curation

Any process that results in a change in state or activity of a cell (in terms of movement, secretion, enzyme production, gene expression, etc.) as a result of a caffeine stimulus. Caffeine is an alkaloid found in numerous plant species, where it acts as a natural pesticide that paralyzes and kills certain insects feeding upon them. (Gene Ontology, GO_0071313)

Genes (7):
GSTM2 CACNA1S RYR3 CASQ2 SLC8A1 RYR1 RYR2

Link: http://amigo.geneontology.org/amigo/term/GO_0071313
